Therapeutic Target Database, clinical trial target

Drugs by highest clinical status
Phase 1: CI-959 (modulator)
Discontinued in Phase 1: HSR-6071 (modulator)


Target: Histamine release (His rele)
